GO term: tail-anchored membrane protein insertion into ER membrane
Species: Dictyostelium discoideum
Database: Gene Ontology annotations
Description: A process of protein insertion into the endoplasmic reticulum (ER) membrane in which a tail-anchored (TA) transmembrane protein is incorporated into an endoplasmic reticulum (ER) membrane. TA transmembrane protein, also named type II transmembrane proteins, contain a single C- terminal transmembrane region.
Identifier: GO:0071816
Synonyms: protein insertion of tail-anchored membrane proteins into ER membrane; tail-anchored membrane protein insertion into endoplasmic reticulum membrane; type II transmembrane protein insertion into ER membrane
Parent terms: is a protein insertion into ER membrane
Aspect: biological process
Evidence codes: IBA biological aspect of ancestor; ISS sequence or structural similarity

Genes annotated directly (3):
- tmem93 (DUF786 family protein): involved in, ISS; IBA
- DDB_G0277149 (hypothetical protein): involved in, ISS; IBA
- tmem111 (DUF850 family protein): involved in, ISS; IBA

Genes annotated directly: involved in, IBA (4):
DDB_G0268048 DDB_G0276243 mmgt arsA
